SF3B2
Homo sapiens, miEAA, NPInter mature

microRNAs (21):
hsa-miR-1296-5p hsa-miR-193b-3p hsa-miR-203a-3p hsa-miR-3121-3p hsa-miR-3133 hsa-miR-3155a hsa-miR-3189-3p hsa-miR-3190-5p hsa-miR-324-3p hsa-miR-331-3p hsa-miR-342-3p hsa-miR-548b-3p hsa-miR-578 hsa-miR-581 hsa-miR-589-3p hsa-miR-601 hsa-miR-615-3p hsa-miR-641 hsa-miR-876-3p hsa-miR-877-3p hsa-miR-93-3p
